Organism: Drosophila melanogaster
Source: FlyEnrichr library GO Biological Process GeneRIF
Set type: genes linked to the term through PubMed papers that mention both

Genes (18):
44512, Abl, Ama, CycE, Dfd, drl, drm, ed, ey, Hipk, lin, Myc, N, Nrt, Rab11, Tl, toy, Wnt5

Set: pattern specification process (GO:0007389)
